# Nr1d1 (nuclear receptor subfamily 1, group D, member 1) (part 2 of 5)

Organism: Mus musculus
Source: TFLink, small- and large-scale evidence

Targets, continued:
Yap1, Apbb2, Npepps, Gm27029, Dusp3, Dnajc12, Fah, Bdkrb2, Golim4, B3gat3, Uroc1, 3300002I08Rik, Gfra1, Otud7b, Ogn, Zfp583, Spns2, C8g, Zfp462, Tnrc6b, Sned1, Zkscan6, Cfap299, Mrpl24, Rhbdl1,
Tspyl3, Rorb, Aktip, Dctn3, Htr1f, Robo1, Ing3, Cpn1, Scube1, Rbm39, Ramacl, Srgap2, Prdx2, Or2v2, Hcn1, Gpr33, Zfp87, Def6, Rasl10a, Edil3, Chd4, Cfb, Cdkn3, Hoxc10, Senp6,
Lbhd1, Tcf12, Rmnd1, Hdac7, Mxd4, Tmem89, Ripor2, Mdh1, Ginm1, Dip2a, Igfbp3, Nol12, Cnksr1, Slc10a2, Rps25, Afdn, Kcna10, Tceanc2, Polr2k, Rps26, Mob3b, Msto1, Otop1, Fads2, Dnajc14,
Dpf3, Gtf2f1, Naaladl1, Rnd2, Mex3c, Perp, Kcnn3, Odf1, Tcaf2, Dbh, Slc68a1, Dph2, Armc9, Hspa2, Dzip1l, Pan3, Rhbg, Klhl30, Thap7, Spem2, Klra1, Krtap1-4, Tspan13, Tex30, Mrpl50,
Pmch, Gm382, Tardbp, Ptgfrn, Myl7, Cdca2, Lta4h, Trim66, Rock2, Hcfc1, Cd55b, Tigd3, Insr, Trim17, Or52n2b, Dag1, Tomm6, Cd226, Slc31a1, Med15, Smc1a, Pclo, 4930544D05Rik, Gsr, Gsk3a,
H2-M3, Traj5, Zdhhc22, Trpv4, Gdi1, Gata6, Rad51d, Atp6v1g2, Dbr1, Tbc1d15, Wipf1, Taco1, Smpd5, Kcnd3, Abi3bp, Dcun1d5, Ccdc162, Mid2, Zfp729b, Prpf38a, Nradd, Abcc2, Gtsf1, Pmfbp1, Gm20403,
Itgb3, Ceacam3, Cstf2, Cyp17a1, Smarcc1, Guca1b, Spag7, Ctdnep1, Eif6, Mkrn1, Cwc15, Zfp532, Elf2, Arl16, Ube2g2, Slc25a44, Arhgap39, Hmx3, Lrfn1, Nop56, Nars1, Slc8a2, Xkr9, Mterf1b, Pick1,
Mpp1, Prkacb, Hoxa2, Il1rap, Hmg20b, Slc25a21, Rspo1, Taf15, Efhc1, Otulin, Zfp366, Poli, Plekhs1, Cyp3a11, Snrpd1, Mapk4, Tmem169, Slc27a4, Sdcbp2, Slc13a3, Insm2, Fut10, Zbtb33, Phf3, Cass4,
Ank1, Cnbp, Lrtm1, Nudt22, Igfbp6, Hpgd, Efl1, Dera, Fabp12, Hrg, Ifrd1, Angptl6, Zbtb4, Fam76a, Thbs1, Klhdc7a, Ccdc159, Scnn1g, Srcap, Tssk6, Serpina3i, Apoc1, Wars2, Rlf, Mterf3,
Zgpat, Ftsj3, Peli1, Tat, Spag6, Gid8, Zfp524, Ostf1, Uchl5, Samtor, Slc10a5, Tle4, Dph7, Lnpk, Cgnl1, Tulp4, Gm21985, Tmem259, Klhdc8a, Usp12, Mypop, Atp2b1, Mrfap1, D130043K22Rik, H2-T13,
Castor1, Nmnat3, Mocos, Fbxw2, Poglut3, Cth, Cyp2a22, Ddx52, Dipk2a, Poldip2, Pgls, Lca5l, Tmem176b, Pfkl, Zfp971, Ppard, Tax1bp1, Slc34a3, Fitm1, Serpina7, Rdx, Elf4, Cherp, Caps2, Pth1r,
Hic2, Gatad2a, Dph5, Fam13c, Rnf135, Tex53, Krt32, Abcb8, Six1, Stk11, Syde1, Nup54, Arih1, Hadha, Igf2bp2, Rnf144a, Got1, Gm28539, Rgs9, Zc3hav1l, Npepl1, Jrk, Usp35, Rpp38, Pidd1,
Dph3, Ppp1cb, Poc1b, Mafg, Ccdc63, Tars1, Fgd3, Fasn, Gon7, Aasdh, Zranb1, Lrwd1, Grid2ip, Stk3, Tmtc4, Tmbim1, Slc27a6, Vip, Mapk8, Idh3a, Or6f2, Ube4a, Zfp646, Slc6a13, Cxcr6,
Psma5, Zfp322a, Ugt2b35, Usp5, Tmem240, Gm10447, Heph, Tmem258, Plppr2, Pfn2, Tmc8, Htra2, Zzz3, Meaf6, Triobp, Upb1, Gnaz, Emilin1, Fbh1, Txnrd2, Il36rn, Pik3r6, Ulk3, Cfap74, Pus1,
Sema6a, Rufy1, Jtb, Crybg2, Strc, Psg18, Mtss1, Atp5mc1, Tpgs2, Cse1l, Dhrs7b, Eef1a1, Prmt9, Bnc2, Pltp, Mybphl, Terb1, Dnajb6, Cdsn, Wdsub1, Slc8b1, Fam234a, Zfp248, Aldh9a1, Cyp2b19,
Pck1, Alkbh3, Gm9747, Usp40, Faah, Cox5a, Lrrn4cl, Slc17a2, Rps23rg1, Lbh, Tac2, Tmem52, Rnf183, Zfp1, Ormdl2, Kcnn1, Erich5, Crebrf, Btbd9, Tbata, Ica1, Mphosph9, Cpsf1, Or10ak11, Tra2a,
Lsp1, Bnip2, Exoc3, Adcy7, Tmem120b, Iqub, Slc25a48, C1ql2, Mms19, Prr13, Phldb1, Siglecg, Ahdc1, Pla2g12a, Kif11, Afmid, Aup1, Cdk6, Rpl21, Cd55, Ranbp3, Ccdc27, Dzip1, Zng1, Adam17,
Cacna1b, Plekhh1, Tagln2, Iars2, Cntln, Kcp, Kdm7a, Efnb3, Slc18a1, Nicol1, Fas, Il12a, Vim, Lamc3, Nosip, Hp, Kif5b, Ndrg3, Mia2, Elovl3, Ndufaf4, Odaph, Tmem232, C6, Slc66a3,
Acat1, Trim24, Abhd12, Bmp2k, Heatr6, Rita1, Mbd6, Or5au1, Cnksr2, Atp5f1b, Xndc1, Iqgap1, Cttnbp2, Mtif3, Kremen1, Mill2, Cga, Pjvk, Fktn, Tpbgl, Trir, Erbb3, Ercc1, Kcnd2, Ndufb11,
Srsf4, BC024978, Adgrg2, Nos3, Zfp575, Pias4, Ak6, Sox18, Reep1, Cyp2ab1, Tnfsf9, Nfyc, Plcl2, Spata21, Bambi, Phxr4, Sharpin, Actg1, Cd300lg, Adap1, Rpl5, Procr, Nol3, Zfp975, Zfp629,
Rnf152, Gja1, Rpl24, Pax3, Surf4, Pon1, Gas1, Shoc2, Hook2, Prkcsh, Nucleolin, BC048562, Ss18l2, Zbtb42, Vps33b, Cdk17, Abcf3, Cd6, Dnajc24, Ocln, Zfp800, Ppp1r3f, Fgr, Casp16, Thtpa,
Orc1, Gstk1, Rgs5, Cpb2, Scrt1, Haus2, Ptpn6, Chaf1b, Il7, Drc3, Fam78a, Slc29a2, Paqr4, St18, Tnpo3, Klhl10, Zfp426, Serpine3, Abhd18, Cyp3a57, Tut1, Vsig10, Dcaf8, Ddx3x, Syce2,
Zfp970, Lrrc4c, Cd4, Uvssa, Ppp4r1, Tnnt3, Tmem167, Plekhm3, Xpnpep1, Lta, Stab2, Zfp114, H1f4, Plch2, Sf1, Ubap2l, Casp2, G3bp2, Nutm1, Shox2, Lvrn, Ighv5-15, Ces3a, Zfp759, Sephs2,
Hfe, Hnrnph1, S100g, Slc9b1, Kif20a, Tkfc, Trim65, Gmds, Ube2d1, Tmem141, Wif1, Bltp3a, Fam186a, Fam89a, Tmem94, Plxdc2, Spata18, Wars1, Zfp266, Slc2a8, Ca5b, Cradd, Calr3, Ppt1, Mcrs1,
Psma2, Rsbn1l, Bloc1s2, Lypd1, Ebf1, Kap, Zfp558, Gm4791, Hes5, Tbc1d4, Gm12888, Crbn, Ephx3, Akt3, Atg10, Trim44, Snap91, Tnik, Adrb3, Tjp2, Arhgap24, Dkc1, Chrd, LTO1, Cant1,
Msrb3, Hmgcs2, Armcx5, Pik3ap1, Acer2, Odf2, Gclc, Or7e175, Pisd, Usp8, Suv39h2, Slc48a1, Spns1, Eva1b, A530084C06Rik, Fam170a, Cpsf4l, Ccser2, Pcdh11x, Trim54, Cars2, Cyp3a25, Dpy19l4, Nap1l4, Rab10,
Yju2, Csn1s1, Mpc2, Rit2, Zfp692, Coq6, Hapln3, Nek11, Jakmip1, Noc3l, Entrep3, Susd1, Ctps2, Tsc22d3, Gm44503, Rtl6, Ndufs3, Lats2, Zfp820, Hcst, Lhfpl5, Tcaf1, Nrxn2, Drc10, Plat,
Thap2, Fuca2, Snrpd2, Krcc1, Sppl2a, Lysmd4, Tarbp2, Ddo, Drc7, Aff4, Arf1, Pzp2, Bltp1, Mink1, Pten, Necab2, Gm10837, Dnmt3l, Ebna1bp2, Ccdc68, Rnf169, Mamdc4, Prxl2a, Pheta1, Try4,
Kat2a, Cnot11, Ppp1r26, Tmem106a, Unc119b, Aspscr1, Galnt7, Or56a3b, Cyp2c39, Enpp4, Ism2, Ap3b1, Rasip1, Micos13, Pcf11, Lig4, Osbpl1a, Fv1, Hes1, Lonrf2, Lmo3, Gm20517, Hira, Usp28, Ngb,
Selp, Xlr4b, Guca2a, Mfn2, Ano1, Foxn2, Tmcc3, Dus4l, Gpnmb, Gask1b, Spint4, Nkx2-6, Il3, Abcd2, Col15a1, Dram2, Krt83, Rhobtb2, Serpina1b, Alox5ap, Wdr13, Adam33, Capns1, Tcp11l1, Tnk2,
Gcn1, Zfp341, Paxx, Myo18b, Ndufa3, Chia1, Zfp866, Atrip, Or5w1, Rundc1, Golgb1, Itgb6, Lif, F5, Tmem14c, Gpbp1l1, Fkbpl, Cnp, Ccl2, Tll2, Thbs3, Fam234b, Bok, Ttc39c, Hck,
Tcim, Fbxo40, Fndc10, Tnfrsf25, Kmt5c, Ccnh, Zfp954, Rars1, Gm5444, Fbxo25, Ttyh2, Or13c7d, Gchfr, Trim46, Aars1, Gm17604, Aspg, Faf1, Eif5b, Bcl7c, Eef2, Smtn, Foxs1, Insig2, Parp16,
Pld5, Drc2, Zfp617, Tars2, Cep76, Or11a4, Nsun2, Vps52, Sap30l, Uggt1, Or4c108, Zmiz2, Clip1, Bicd2, Haus1, Ppp1r9b, Zfp292, Plrg1, Tmem186, Pias1, Itih1, Pigc, Limd2, Spin1, Syt8,
Akap17b, Sec61a2, Ap1s3, Pdk2, Sgk1, Tomm7, Mlxipl, Wdr12, Ctcfl, Nxf2, Sav1, Atp5mj, Mettl6, Prr15l, Sh2d2a, Gm20518, Cyp2b10, Lrrc14, Pgap1, Vwa1, Vmn2r101, Galm, Tet3, Cyp2a12, Tnfaip3,
Slc7a7, Asphd1, Hilpda, Kcnj15, Nipa1, Ankrd16, Map4k3, Tagln3, Ces1c, D8Ertd738e, Mptx2, Kcnc1, M1ap, Acsm1, Ppil3, Nasp, Ythdc1, Dcun1d4, Depdc7, Mblac1, Mab21l4, Pou3f2, Ccdc138, Acrbp, Usp50,
Taf12, Brdt, Stk38l, Pgp, C2cd4c, Klhl5, Naa30, Lhx3, Eif2b2, Eml6, Clec2i, Mzt2, Col23a1, Thbs2, Vmn1r12, Nle1, Tnfaip8l3, Cbfb, Lgi3, Hpse2, Slc39a6, Eid1, Pgm5, Pcgf2, Lyzl4,
Grpel2, Slc38a6, Alx4, Tekt5, Atp2a2, Litafd, Ogt, Dbnl, Krt80, Nod2, Col4a2, Eya2, Fcho2, Ccnyl1, Nucb2, Tmem182, Ttc21a, Itga8, Mid1, Gm10563, Diras2, Trim59, Paqr3, Dock1, Poglut2,
Rdh19, Thg1l, Flad1, Zfp667, Rnf31, Ctdsp2, Eid2b, Ube2s, Gm3468, Aph1c, S100a7l2, Myo1g, Rxfp3, Senp8, Tspyl1, Ngp, Cpsf6, Tmprss11a, Sik1, Rtca, Ipcef1, Pdlim5, Syngap1, 9630041A04Rik, Rft1,
Macrod2, Arl14, Lgals4, Enho, Commd9, Idh3g, Lrrfip1, Usp33, Dao, Pcare, Nsmce2, Rps15a, Cenatac, Syap1, Dzip3, Grip1, Ss18, Tmem50b, Actr2, Kif3c, Ccdc87, Atp6v1c2, Irgm2, Slc12a5, Gins3,
Zbtb8a, Rhoc, Mycbpap, AY761185, Cdiptos, Ercc4, Tcf25, Kng2, Ephx1, Cyp2c54, Minpp1, Acaca, Ccdc42, Stxbp1, Hcrt, Tjp3, Mcts2, Mybbp1a, Baalc, Tshz2, Col1a2, Dmgdh, G430095P16Rik, Ednra, Nr1i3,
Pax1, Ppcs, Zmiz1, Gm5617, Ryr3, Abra, Hspa4, Hnmt, Clstn3, Fam110d, Pagr1a, Or9r7, Clec14a, Gltp, Dhtkd1, Tspan31, Tmx4, Arrb2, Acbd3, Abca7, Mettl9, Mrrf, Nedd4, Mfap5, Tagap,
Atp5pf, Spaar, Ifitm3, Tyrobp, Oxtr, Nadk, Atp6v0e, Ccn5, Emc3, Selenbp2, Arid5a, Tbr1, Rbm46, Rpl36a, Slfn3, Srxn1, Dclre1c, Mcmdc2, Slain2, Znhit3, Fut2, L2hgdh, Zfp882, Arhgap12, Rela,
Gm29394, Bpi, Zfp473, Pygl, Fbxo44, Phactr4, Bricd5, Cdh23, Map2, Pcp4l1, Rab19, Ahsa1, Eps8, Selplg, Aldh6a1, Otog, Suds3, Gjb1, Sack1c, Pex5l, AI854703, Ugt2a3, Psmd6, B4gat1, Cdc42ep2,
Erp29, Pon3, Nsd2, Timp4, Manea, Zfp2, Gm9776, Ppp1r3a, Gm10778, Ctso, Tshr, Tbrg4, Rab1a, Ap5b1, Sptlc1, Atp6v0a4, Aifm2, Cd300lf, Hmgn1, Mgmt, Dclk2, Upp2, Ankrd65, Saxo6, Rassf2,
Rcc1, H2-M10.1, Stard3, Cyp2c55, Popdc2, Arg2, Dlg1, Gbp6, Creb3l1, Mettl16, Dcn, Comt, Gtpbp10, Prkag3, Nphs2, Prokr1, Shank2, Lrrc41, Zkscan14, Spaca6, Fubp1, Ehd1, Mid1ip1, Mrps11, Mrps16,
Snx16, Nfyb, Pex11g, Rptor, Nherf2, Camta2, Slc3a2, Alox12e, Chmp1b2, Gab1, Tmem81, Nudcd3, Ppm1k, Ifi27l2a, 1700123K08Rik, Tmem252, Eme2, Zfp704, Pth2r, Obscn, Npr3, Ints5, Lrg1, Strip1, St3gal5,
Gng4, Trappc6a, Itgb1bp1, Atp6v1h, Mycbp, Eps8l1, Brcc3, Nipsnap2, Nme9, Egr2, 4930474N05Rik, Vil1, Sh2d4b, Clock, Rbbp4, Pola2, Igtp, Myadm, Scand1, Ryk, Nr6a1, Ddn, Phf12, Cda, Tro,
Plekhm2, Gdpd2, Zfp953, Paf1, Grin2d, Hacl1, Hlcs, Xylb, Vti1a, Dtymk, Mrln, Cep85l, Irs2, Ighv2-3, Gm10309, Bckdha, Slc46a1, Mapre2, Lsm12, Brpf1, Nars2, Tcea2, Txndc17, Tgfbrap1, Shisa8,
Hypk, AB124611, Cenpo, Clta, Rab13, Plekhm1, H2az2, H2bc3, Mertk, Man1c1, Galnt2, Ttr, Cox7c, Brd9, Rabep2, Spata45, Nlk, Gdf1, Appl1, Plpp5, Ccni, Tamalin, Larp1b, Oaz3, Dnajc9,
Pnpla7, Crybb1, C3, H2-DMb1, Sra1, Ndor1, Klhl36, Kctd11, Meis1, Rhobtb1, Acot5, Rdh16, Prpf39, Cpn2, Tnfrsf11b, Ccdc38, Cstf3, Nlrx1, Lman1, Dhx32, Mlh1, Bola1, Tmem210, Taok3, Igf2bp1,
Amdhd1, Npr2, Rbm27, Plk2, Mia3, Zfp870, Depdc5, Treml4, Scn9a, Rbm47, Zfp758, Svep1, Rnf32, Fam163b, Gpatch8, Iigp1c, Stx17, Rfesd, Prdx1, Lipt2, Camsap2, Lias, Brix1, Angptl4, Sf3a3,
Ldlrad3, Fxr2, Rreb1, Noct, Rhag, Vmn1r87, Sae1, Cluh, Prf1, Rimkla, Cep20, Nudt9, Ncapd2, Pcdh1, Pthlh, Lin54, Or12j4, Mepce, Smcr8, Lyrm7, Tmem51, Fut8, Ebf2, Mbl1, Tgfbr3l,
Smad3, Clic5, Adnp, Dlx1, Cntnap2, Amer3, Atp5if1, Ces1g, Flot1, Hepacam, Abhd14a, Fam91a1, Dr1, Phospho1, Setmar, Eng, Zfp622, Hnrnpk, Spink10, Vmn1r196, Akr1c14, Src, Syne1, Olig1, Atp8b3,
Ptpn23, Ppp1r2, Zfp362, Pigp, Serbp1, Ten1, Cideb, Parp9, Slc26a11, Galc, Gm20696, Defb25, Vps8, Zfp414, Slc39a3, Cep295, Cep78, Lmo4, Plxna3, Uqcc6, Mmp21, Lsg1, Polr1h, Tmco6, Abcg8,
Flacc1, Gon4l, Manbal, Eapp, Mogs, Muc21, Ube2v2, Aacs, Rrp15, Gpihbp1, Mrps30, Or5m3, Plscr3, Timm10b, Ralgps1, Cul4a, Zfp418, Pdcd7, Ncf1, Pou6f2, Slc4a2, Ncbp2, Hdhd5, Eps8l2, Dip2b,
Wwtr1, Iglc1, Zmym1, Slc25a30, Srgn, Nsun3, Lrrcc1, Rasl11a, Ccdc47, Fndc7, Cd99l2, Top6bl, Gpatch1, Ints11, Aire, Umad1, Ms4a5, Snapc3, Keg1, F8a, Adamts10, Rassf4, Rest, Pigs, Uox,
Rpl12, Dnmt3b, Calb1, Foxo3, Rnf6, Cd7, Eif5a2, Toe1, Zscan2, Ppih, Myo3a, Lgals7, Or8b52, Bcs1l, Ppp1r9a, Rubcnl, St6galnac3, Tulp3, Fkbp2, Trac, Strap, Lypd5, Lrit1, Ppfia4, Cdh13,
Chmp4b, Prkrip1, Arl2bp, Kalrn, Cox7a2, Spef1, Man1b1, Slc38a4, Klhl33, Wscd2, Ap2a1, Slc35e3, Mknk1, Tmppe, Trmo, Phkb, Sf3b2, Cdca5, Mfap3, Tff2, Ppp1r15b, S100a16, Vash2, Arhgef9, Inpp5f,
Or10g6, Ppp4r4, Mrs2, Rasgef1c, Rhobtb3, Morf4l1, Myo7a, Tns4, Ca12, Sh3gl2, Tdg, Kdelr1, Trarg1, Tbc1d17, Psmd1, Tlr4, Fez1, Ccdc25, Gorasp2, Ddi2, Wtip, Braf, Syk, Otop2, Mettl8,
Ttpal, Glb1l2, Park7, Zfp235, Ttc24, Rtn4ip1, Hcn3, Wdr86, Tmem74, Ccdc116, Tmem38b, Tbx4, Spag16, Dpagt1, Slc23a4, Napg, Zfp638, Mbd2, Twf2, Glyctk, Kdf1, Strn3, Bbs7, Ift57, Uba5,
Nmd3, Plxnb1, Zfp354a, Lrrc73, Yeats4, Tigar, Gps1, Agk, Wdr17, Igkv3-7, Paqr7, Krtap19-4, Slc66a1, A730061H03Rik, Or5p4, Steap3, Gapdhrt, Lrrc4, Larp4, Pum2, Trp53bp1, Sgk3, Ttc23, Ist1, Pnpla1,
Zar1, Osgin2, Pmp22, P2ry2, Slc41a3, Wwp2, Mad2l1bp, Exoc6b, Copz1, Gpatch2l, Dusp1, Ptpn3, Rnf151, Gm16253, Ngef, Ppp1r14a, Pced1a, C1galt1, Or7g26, Bmp8a, Epn3, Abcc3, Llph, Kcne1, Tmem39a,
Nanp, Ighv6-4, Atp4a, Epb41l1, Dus1l, Acy1, Tmem217, Chchd10, Rarres2, Kdelr3, Sfrp4, Kmt2a, Dtd2, Spag9, Lurap1l, Iscu, Mrpl33, Fcnb, Ifi35, Tmem163, Lrp1, Lims1, Cfap54, Col6a5, Tnfrsf23,
Golm2, Elane, Jade1, Gm42878, Clu, Atp6v0d1, Zp1, Ciapin1, Fbxo21, Sac3d1, Tppp2, Or1e30, Cks1brt, Ceacam16, Mul1, Cfap210, Il1r1, Tubgcp4, Ric8b, Rac3, Aurkaip1, Lyl1, Katnal2, Osbpl7, Herpud2,
Pbx2, Hexim2, Snrnp27, Zfp68, Pla2g10, Ly6g2, Ift25, Pla2g4b, Tmub2, Jmjd1c, Nfya, Bmp2, Glcci1, Taf10, Nhs, Glmp, Samhd1, Champ1, Gm10840, Vmn1r224, Col27a1, Ptrh1, Ift88, Ndufa8, Vwf,
Arpc4, Nbdy, Katnbl1, Eif1b, Csnk1g2, Map2k4, Zfp112, Tada2b, Atg4d, Foxp3, Tlcd2, Crip1, Spint2, Nrarp, Washc4, Rasd1, Tnfrsf19, Cd207, Cldn34c4, Irs1, Fcna, Rab15, Mtnd3, Polr3b, Tacc1,
Ndufs4, Igfbp2, Btc, Ntaq1, Tha1, Ak2, Cdc26, Gypc, Emc4, Arv1, Lrrc2, Mef2b, Trib3, Arhgap28, Ccdc83, Brip1, Mrps5, Robo4, Fhl3, Slc33a2, R3hdm2, Abca2, Lifr, Fgd5, Hebp2,
Dsg1a, Naa40, Epb41l4a, Alms1, BB014433, Cp, Capn12, Map3k7cl, G6pd2, Adrm1b, Tafa2, Gorab, Epha2, Gm17535, Shmt1, Jun, Mall, Myo9b, Slc5a11, Arhgap26, Kcnk4, Tiprl, Ighv14-4, Pln, Ptp4a2,
H2ac4, Vmn2r81, Cox19, Fbxo11, Slc12a3, Arap3, Dnajb2, Fcgrt, Kcnip2, Zfp747l1, Ranbp3l, Gas2, Spidr, Dscam, Pdgfa, Mtfr2, Gm28372, Prss21, Mysm1, Gabra1, Sertad3, Rnf114, Rmp64, Pitx3, Krtap16-3,
Dnajc3, Sox5, Cnih4, Grhl3, Myom2, Spink4, A130057D12Rik, Pigz, Kctd2, Or11m3, Lsm8, Urgcp, Lrcol1, Gm10754, Gm28036, Clic4, Itgav, Prl6a1, Ly75, Med16, Lonp2, Gapvd1, Art4, Gmeb2, Cdh24,
Ghr, Get1, Crispld2, Acly, Serinc1, Phf23, Naif1, Glis3, Rnf14, Zfp277, Mmp23, Ascl5, Sdhaf3, Sh3bgrl2, Astn1, Chtop, Syn3, Glod4, Atp6ap2, Spsb3, Naa25, Esm1, Hpn, Mrc2, Fbn1,
Cd300ld, Gch1, Rpap1, Csn3, Prim1, Gm17364, Gkn1, Vdac2, Etnk1, Gm5627, Adamtsl2, Ippk, Btn2a2, Ripk4, Nsg1, Pbld2, Fryl, Ndufv2, Cntnap5b, Tnfaip2, Lap3, Ckmt1, Adamts14, Ppp3ca, Unc5d,
Erfe, Pigw, Rpp14, Zfp280c, Gstm1, Nr2e1, Etfrf1, Setd5, Tmtc3, Xpot, Arfrp1, Lsm5, Adig, Mtch1, Vstm4, Psg26, Vmn2r56, Duxf3, Sytl2, Tmem11, Trim30b, Or51ab3, Zfp947, Gtf2h3, Bap1,
Mfsd2b, Zbtb45, Map1lc3a, Slc4a1ap, Pank1, Or51s1, Asf1a, Uros, Mospd2, Jund, Chst15, Dedd2, Slc43a3, Mettl21a, Cacng2, Usp48, Zcchc17, Galnt1, Slc25a20, Adam10, Sall2, Gp1ba, Rnf187, Col9a2, Gm27021,
Ramp1, Taz, Phyhipl, Ndufaf3, Lrp5, Sacm1l, Kbtbd8, Dnaaf3, Ext2, Dmp1, Mical1, Bcl2l1, Hemk2, Tmem234, Hycc2, Btg1, Zglp1, Scnm1, Neurod1, Zfp213, Ppp1r13b, Eea1, Zfp1007, Dnajc5, Repin1,
Igf2r, Atp5f1d, Piwil2, Snx20, Ei24, Eif2ak4, Phf10, Mtfp1, Krtap3-2, Zswim5, Mettl18, Tbx19, Tango2, Cnot2, Secisbp2l, Rrn3, Hey2, Rpl9-ps1, Zfp467, Tyw5, Zmpste24, Niban2, Got2, Lhfpl2, Cd86,
Wbp11, Stpg2, Seh1l, Rassf8, Zfp365, Trbv12-1, Fam120c, F2rl2, Dyrk1a, Eci3, Cenpi, Ifi207, Gm21969, Arhgdib, Pfkp, C1qtnf7, Chaf1a, Fbxl8, Ddit4, Ckap2l, Zbtb35, Kcnq2, 8030423J24Rik, Dctn4, Mcrip1,
Timm22, Edem3, Hcar2, Nus1, Mark4, Tekt1, Adprh, Evpl, Smpd2, Pif1, Tbc1d1, Tlx2, Gbp5, Fbf1, Mab21l1, Zbed4, Wdr46, Ddx39a, Bank1, Nrip1, Radil, Trim13, Ost4, Polr1d, Dock9,
Hcn2, Il12rb1, H2-Q2, Rasgrp4, Surf2, Rtl5, Fbxw16, Nfxl1, Gm10800, Tmt1a2, Dcst1, Hyou1, Rab11b, Plekhg1, Gpr34, Slf2, Zfp729a, Qser1, Angptl3, Esd, Mapk8ip1, Cps1, Jpt1, Ube2t, Eif2b4,
Herc2, Stmn1, Slc25a42, Klhl6, Gm28778, Tex21, Trim62, Wdr55, Amn1, Usf1, Slc25a22, Ilkap, Pigr, Parva, Arid3b, Bbs2, Zdhhc20, Scarf1, Asgr1, Slc39a13, Mylpf, Asb7, Fbln1, Adck2, Adam28,
Igsf9, Fbxl13, Zfp157, Rrm1, Zyx, Clec4a2, Slc13a2, Rbpjl, Akr1d1, Cox8a, Tapbp, Mmp14, Mrps9, Tmed1, Elobl, Plekhg6, Slc17a1, Agpat2, Sfr1, Tpst2, Acbd5, Ace, Vmn2r83, Ribc2, Trim52,
Fbxo33, Zfp334, Foxo1, Clint1, Fgfr2, Snx21, Yipf2, St3gal6, Foxj1, Gsta2, Gm20604, Dlgap2, Dennd6a, Mrgprf, Or4f54, Tmem119, Smad9, Dpysl3, Plekho2, Btbd6, Rpsa, Chd9, Alkbh6, Stat5b, Pfn4,
Sema3c, Cpeb2, Nsd3, Hmmr, Scaf8, Vipas39, Notch1, Cyp4a12a, Izumo1, Rfk, Arhgap17, Lctl, Dynll1, 2010315B03Rik, Elob, Myh14, Tenm3, Ube2n, Morc2a, Or11h4b, Resp18, Kri1, Espnl, Dctd, Vars1,
Gm10715, Ccdc169, Dnttip2, Myadml2, Arhgap25, Tmem129, Actl7b, Dyrk2, Tbx18, Ech1, Il4i1, Ccnt1, Ankrd2, Clstn1, Cfap47, Fcer1g, Dhrs1, Igkv4-81, Crct1, Lztfl1, Acot12, Aar2, Rida, Eif2s3y, Txlnb,
Gas2l1, Prkdc, Xkr8, Pkd2l2, Dnaaf1, Rbp1, Dnase1l2, Acap2, Pi4k2a, Rwdd1, Ap3s2, Ppp1r12b, Agfg2, Ubc, Clvs1, Rilpl1, Nacc1, Adamts7, Oga, Rgma, Atp23, Rdh9, Slc35b2, Pnisr, Slc25a40,
Eif4g1, Ppp1r15a, Kdm8, 9830107B12Rik, Nsmf, Slco4a1, Nek9, Pmpca, Bspry, Rbm10, Arhgef19, Cnih3, Podxl, Rbm48, Atxn7, Cry1, Gm13090, Ifit1, Fbxl19, Snrk, Vkorc1l1, Lrrc45, Ctsz, Ca15, B3glct,
Gabpb2, Ipo4, Gm6871, Sin3b, Nms, Trim35, Gnas, Cfap20dc, Pdss1, Akirin1, App, Kcng2, Clcnkb, Nrip2, Gypa, Caprin2, Meak7, Rsl1d1, Fbxw21, Sucnr1, Nampt, Hmgcr, Ubald2, Trav13-5, Sult2a7,
Ankrd34c, Tmem178b, Sox7, Daam2, Erlec1, Sod3, Grem2, Gpr137b, Slfn9, Bid, Lrrc58, Tuba1c, Psme4, Gtf2a2, Usp16, Rrp36, Flii, C1ql4, Ccng1, Armc10, Xylt2, Scfd2, Sesn3, BC030500, Zfp784,
Gcnt2, Dtl, Ldb2, Nap1l3, A930033H14Rik, Akr1e1, Iqch, Teddm2, Rwdd3, Cpped1, Star, Ube2d2a, Ndufv1, Palmd, Gm28230, Dap, Yeats2, Tcf19, Trim2, Hoxb5, Vps16, Pate9, Lrrc74b, Sema3a, Atp8b4,
Lag3, Slc2a5, Gm527, Plpbp, Ints1, Mrpl11, Stxbp4, Eef1g, Abcb1a, Pex11b, Bcl2l14, Vstm5, Fank1, Kifc5b, Lipa, Cul3, Rsph3a, Chmp4c, Yipf1, Bcl6, Mapk7, Zfp106, Ttc39a, Cd209d, Dhrs7,
Rps10, Tbkbp1, Plin3, Ahcyl1, Wnt5a, Cbarp, Pspc1, Smr2l, Asic3, Ceacam1, Ugt2b1, Ttf2, Ensa, Usp19, Scin, Nudt3, Ctnnbl1, Zfp65, H3-3a, Orai3, Scgb2b24, Plek, Ogfrl1, Rhbdf2, Mpz,
Trappc10, Siah3, Pcnx1, Dnal4, Gm16181, Alg14, Inpp5d, Slc23a3, C1qb, Slc7a1, Prpf6, Cplane2, Vav1, Rgl3, Fam117a, Cyp2a5, Acads, Xlr3a, Pggt1b, Laptm4b, Ak3, Nphs1, Cr2, Sh3glb1, Yae1d1,
Cpt1b, Rchy1, Dcbld2, Znrf2, Slc38a10, Amigo1, Abcg4, Med25, Fbxo39, Wdr83os, Xpo5, Itgb5, Or2w25, Tgif2, Stub1, Babam1, Xrra1, Ctrc, Tmem175, B4galt2, Jmjd8, Cnnm2, Tet1, Zfp677, Isl2,
Aaas, Plaat3, Syt11, Gm20708, Cstb, Madd, Tubb2a, Rftn1, Samd13, Traip, Amt, Mpl, Fbxw11, Or2t35, Actl10, Peli2, Hs3st1, Trf, Atp10b, Smim17, Tex26, A730049H05Rik, Cct3, Tmt1a3, Emc2,
Rfx1, Vegfa, Adamts4, Apbb1ip, Tmed7, 4933402J07Rik, Zfp871, Nvl, Gm13547, Gtse1, Kcns2, Fut7, Drg2, Ubp1, Psap, Eef1d, Ankrd17, Sh2d1b1, Zfp296, Mrpl15, Mb, Hoxb6, Rrp8, Polr2c, Kif26b,
P2ry1, Narf, Ndufc2, Arhgap10, Morn3, Ankrd28, Zmynd8, Gimap6, Dkk4, Dthd1, Fundc2b, Tprg1, Elovl2, Hmcn2, Zfp963, Fam98c, Bche, Dpf2, Lyrm2, Kcnk13, Tpra1, Bet1, Rgmb, Pttg1ip, Hdac5,
Gal3st4, Ykt6, Kcnj14, Fgf2, Prelp, Rnf227, Plekha1, Adam12, Ikzf5, Rpl38, Aldoc, Ncoa1, Fga, Tsc22d2, Samd1, Mak16, Tpt1, Plscr1l1, Sprn, Ssu72, Oacyl, Mrps14, Gemin8, Traj29, Gpr162,
Lgr4, Sla, Calcoco1, Mrps21, Thrsp, Sult1d1, Zfp661, Pold4, Spata2, Ugt2b5, Blvrb, Xrcc5, Nkx1-2, Bloc1s3, Ighv1-64, Fhl1, Klkb1, 1700029H14Rik, Aebp1, Fgf20, Nemp1, Slc9b2, Hoxb3, Hint1, Tdrd3,
Ankle1, Tom1, Tfip11, Slc30a5, Tpx2, Adamts3, Map1a, Nos1ap, Eme1, Kansl3, A630001G21Rik, Phlpp1, Ints10, Cep128, Tc2n, Dcps, Cotl1, Tlk1, Atl1, Otc, Map1b, Wfdc15b, Gzma, Mettl3, Zc3h15,
Rsph14, Reg2, Traj7, Brd10, Sh2d7, Gabrd, Mok, Ro60, Marchf8, Tor1b, Ctif, Defb20, Bfar, Als2cl, Polr3d, Acp1, Iqgap3, Snrnp48, A630076J17Rik, Mapk8ip3, Plekha7, Apaf1, Tnk1, Sox9, Bmp6,
Gm10135, Lgals1, Zfp710, Sec31b, Dcun1d1, Igfbpl1, Grin2b, Lingo1, Snrpb2, Or10d1, Tmod1, Klhdc1, Chchd6, Tmem198b, Lyz1, Rnps1, G6pc1, Spaca4, Atoh7, Tarbp1, Upp1, Rprd1b, Clec12a, Becn1, Kyat3,
Hsd3b3, Zfp84, Zfp712, Klk1b4, Ccr10, Trex1, Bst2, Samd7, Mtnd5, Ror1, Smim5, Etv4, Klri2, Inka1, Mia, Hmgb4, Dctn2, Cyp2f2, Gvin1, Slc16a8, Rfx5, Ppme1, Ltbr, Ptdss1, Isca2,
Sumf2, Ppm1m, Rad51, Gm11437, Acbd4, Rabepk, Crb3, Edar, Pde3a, Itga4, Mbd3, Calm3, Ftcd, E2f2, Nup205, Ndufaf8, Igkv11-125, Asrgl1, Spon1, Tpgs1, Eif4e2, Or5ak20, Cldn17, Iglj1, Ppp2r5a,
St8sia1, Kcnk10, Ppa2, Cox6c, Pknox1, Dnase1l1, Plac8, Lpcat4, Vmn2r30, Ubxn2b, Rims3, Kng1, Ireb2, Tlr8, Vps37d, Plxna4, Ovgp1, Cacna1a, Shld2, Il22ra1, Gapdh, H1f2, Nt5e, Trappc8, Anxa8,
Hes6, Ift43, Chek2, Lrriq4, Epb41l3, Sowaha, Frmd6, H2-Q1, Dcaf1, 4833439L19Rik, Tmem63c, Vps11, Ptpn22, Ak5, Nkapl, Kdm5c, Mdfi, Cmtm4, Cmtm2a, Kcnk3, Nudt17, Apbb3, Il13ra2, Steap1, Chic2,
Gart, Ganab, Hjv, Snap25, Cabin1, Serpina10, Tmem132a, Aatf, Mettl4, Tubg2, Mup21, Pja2, Ano4, Ecpas, Flot2, Fcamr, Sec16b, Fbxl12, Zfp772, Dnah3, Sack1f, Il2rb, Mansc1, Cryzl1, Ube2a,
Hoxc13, Mynn, Vapa, Mmp9, Cmas, Gstt4, Cyp2d26, Ptprk, Snx3, Sdk2, 4932414N04Rik, Cmya5, Slc35e1, Phf8, Yipf6, Akt2, Lrrc8d, Slc6a5, Cpeb1, Slc20a1, Ces2a, Lipg, 2700049A03Rik, Rprd2, Egfem1,
Tcte2, Nphp1, Crnkl1, Abi2, Ralgapb, Itgad, Cd200, Large1, Gla, Ccnd1, Slc25a27, Nr3c2, Top1mt, Esrrg, N4bp2, Rhbdd3, Cdca7l, Spata24, Slc25a14, Chp1, Gpr142, Lrch4, Snap29, Capn15, Zfyve16,
Tbc1d19, Ntng2, Tmx2, Dll1, Ciz1, Glipr2, Golm1, Or52d1, Arhgef10l, Wdr49, H2bc18, Wac, Ppan, Wdr74, Clpb, Lamtor1, Cfdp1, Col6a6, 4930535I16Rik, Card10, Peli3, Phtf1, Pik3c2b, Kif2a, Crocc,
Marchf7, Ptpn1, Ap2m1, Furin, Cyp2r1, Tmem185b, Tram2, Or8c10, Pemt, Akt1s1, Clstn2, Ezh2, Prss41, Pias3, Spty2d1, Cenpf, Flywch1, Tango6, Lrrc51, Ccdc61, C1qtnf3, Tnni1, Ube2j1, Eps15, Irf2,
Traj30, Cux1, Rnf121, Nat10, Dync2h1, Gm28043, Gck, Gm3625, Dnah11, Zfp329, Ahi1, Lsm14b, Cfap97d1, Psmb9, Cers5, Krt19, Ckap4, Ndufaf6, Rps3a1, Ivd, Diablo, Ankrd13a, Lgals3, Aptx, Ttk,
Mis12, Nyap1, Septin4, Alppl2, Vpreb1b, Kcnmb2, Syt3, Scn5a, Mc4r, H60b, Abca8b, Kdm6a, Alox8, Hebp1, Cyp2j6, Ank2, Dnal1, Qrsl1, Fabp2, Pcnx2, Tbc1d25, Nup155, Zcchc3, Plscr1, Sh2d3c,
S100a6, Dmd, Gm5475, Pax9, Mapk1ip1l, Asnsd1, Trpv5, Scfd1, Uqcc1, Nxnl2, Pcdh18, Gm12689, Mlxip, Tmsb15l, Stom, Synrg, Gatm, Ercc8, Nlrp4e, Prorp, Pdpr, Parg, Cmc4, Alg9, Slc61a1,
Gm29427, Cfap69, Serpina3b, Cdh8, Tmem70, Rasa2, Sephs1, Rac2, Pus7, Rbm28, Zfp959, Or55b4, Suv39h1, Ceacam18, Tsnax, Ackr4, Gm17409, Iglj2, Cfap91, Rtn4rl2, Snx19, Rbpms2, Cyp8b1, Efcab3, Fgd6,
Rad17, Wsb2, Lrat, Bcas2, Gm6020, Pofut1, Pex3, Vamp3, Ccdc9, Usp25, Tmsb10, Rfx2, Oma1, Epsti1, Aldh18a1, Hddc2, Gpalpp1, Cplx3, Gm9881, Slc3a1, Prmt6, Dffa, Trrap, Pdcl3, Tmem219,
Mrpl49, Terf2, Ddr1, Wdr93, Rab27a, Zfp37, Slc25a18, Zfp771, Capn9, Il17d, Lancl2, Rabggta, Slc30a9, Cfap36, 1600014C23Rik, Pomgnt2, D2hgdh, Tshz1, Pcdh19, Pcsk7, Gsdme, Ddx46, Skap2, Stard7, Luc7l3,
Mrpl46, Hoxc5, Mrps7, Nop16, Smlr1, Cpz, Slpi, Fgfrl1, Rbm22, Apol9a, Emc7, Psmg3, Vps37c, Stard13, Rev3l, Traj3, Spink1, Myg1, Antxr1, Ddhd2, Isg20, Timm44, Cep126, Pacrgl, Shcbp1l,
H2ac12, Stpg1, Zswim6, Pear1, Slco1a7, Opcml, Polr1b, Kyat1, Rps6kl1, Smim26, Mtnd1, Ankrd26, Arhgap40, Gm20661, Mospd1, Enc1, Spo11, Decr1, Thnsl1, Ndrg4, Gabra2, Zdhhc3, Fcrl2, Srbd1, Ociad1,
Cdc25b, Ccar1, Ppfia3, Foxp2, Hook1, Nectin1, Tmem170, Rnf185, Cuta, Epo, Pcdha8, Bcl9l, Myo15b, Rngtt, Dydc1, Usp24, Vdac3, Rpl27rt, Trmt10b, Zfp105, Usp9x, Ppib, Pcdh10, Caml, Taok2,
Rsrc1, Mrpl37, Cul5, Esco1, Cacna2d3, Cyp39a1, Amz1, Taf7, Traj15, 1700020L13Rik, Cpne9, Drc8, Ddx21, Parp14, Rpl10l, Hexb, Vmn2r60, Trappc1, Cdk5r2, Fam131b, Ccr1, Wfdc12, Lrrc20, Gpatch11, Armc1,
Iglj4, Hint2, Ctsb, Bnip3l, Cntfr, Map10, Tmem35b, Pkhd1l1, Lypd8, Tmem151a, Mrgpre, Taf9, Ano8, Lrig1, Rhod, Syne4, Ebp, Mst1, B430305J03Rik, Map3k9, C1qtnf6, Hras, Ovca2, 6430548M08Rik, Txndc16,
Nhlrc2, Gm17304, Thrb, Il2ra, Ccdc30, Xpc, Mapkapk5, Mcfd2, Fam43b, Eml1, Ptpdc1, Btg2, Hopx, Trmt1, Tgfa, Nfatc2ip, Ncoa7, Chrna7, Mif4gd, Clec2h, Bcl3, Grin2a, Abcc12, Ifnb1, Ncoa2,
Snrnp200, Or4n5, Mocs3, Glo1, Otud4, Ephb1, Magee1, Pxdc1, Mpg, Ifi211, Tpd52l1, Ctbs, Dnm1l, Pafah1b2, Omp, Ptpn12, Cpsf4, Cops8, Tmem238, Tns2, Arid3c, Trat1, Kcnip3, Trim27, Or4c12b,
Cby3, Dusp2, Myof, Tbc1d30, Icam1, Tp63, Bax, Cacna1i, Clec2d, Plxna1, Ccdc170, Slc4a4, Slc38a7, 4930558K02Rik, Wwc2, Aftph, Bbox1, Tbc1d8b, Azi2, Pnpla6, Dgkq, Rps21, Irf5, Akr1c6, Dnmt1,
Rnf122, Gli1, Cog8, Snta1, Slco1a1, Prlr, Rrm2, Piezo1, Rpap3, Cdca3, Myrip, Pmepa1, Lsr, Dpp3, Adgrl1, Defb30, Lgals12, Lpar3, Ranbp1, Col5a2, 1810049J17Rik, Ascl4, D630036H23Rik, AI987944, Ppfia2,
Fam114a1, Phf6, Aoc3, Col12a1, Retreg3, Pdha1, Axin1, Taf1, Cpne7, Ighg2b, Psmd2, Fosb, Fgfr3, Pgk1, Trabd2b, Rcc2, Mcf2l, Uxt, Dhrs3, Hydin, Syt5, Gm28305, Tor4a, Atf5, Cd28
